Organism: Homo sapiens
Source: miRecords validated targets

Validated targets (1):
- PTGS2 (prostaglandin-endoperoxide synthase 2): PMID 17848513

microRNA: mmu-miR-101a
